# KIN001-111/A770041

Organism: Homo sapiens
Source: DSigDB
Evidence: kinase inhibitor profiling, LINCS panel

Targets (93):
- ABL1 (ABL proto-oncogene 1, non-receptor tyrosine kinase): 5.1% of control activity at 1uM; 4.6% of control activity at 1uM; 4.8% of control activity at 1uM; 2.6% of control activity at 1uM
- ABL2 (ABL proto-oncogene 2, non-receptor tyrosine kinase): 0.8% of control activity at 1uM
- AURKA (aurora kinase A): 15.0% of control activity at 1uM
- AURKB (aurora kinase B): 0.8% of control activity at 1uM
- AURKC (aurora kinase C): 2.6% of control activity at 1uM
- AXL (AXL receptor tyrosine kinase): 1.4% of control activity at 1uM
- BLK (BLK proto-oncogene, Src family tyrosine kinase): 0.1% of control activity at 1uM
- BMX (BMX non-receptor tyrosine kinase): 1.2% of control activity at 1uM
- BRAF (B-Raf proto-oncogene, serine/threonine kinase): 8.9% of control activity at 1uM
- BTK (Bruton tyrosine kinase): 1.4% of control activity at 1uM
- CDC42BPA (CDC42 binding protein kinase alpha): 0.0% of control activity at 1uM
- CDC42BPB (CDC42 binding protein kinase beta): 0.8% of control activity at 1uM
- CDC42BPG (CDC42 binding protein kinase gamma): 0.0% of control activity at 1uM
- CDK16 (cyclin dependent kinase 16): 6.4% of control activity at 1uM
- CDK19 (cyclin dependent kinase 19): 1.1% of control activity at 1uM
- CDK8 (cyclin dependent kinase 8): 3.2% of control activity at 1uM
- CHEK2 (checkpoint kinase 2): 1.4% of control activity at 1uM
- CIT (citron rho-interacting serine/threonine kinase): 5.9% of control activity at 1uM
- CSF1R (colony stimulating factor 1 receptor): 2.2% of control activity at 1uM
- CSK (C-terminal Src kinase): 1.0% of control activity at 1uM
- CSNK1D (casein kinase 1 delta): 14.0% of control activity at 1uM
- CSNK1E (casein kinase 1 epsilon): 0.3% of control activity at 1uM
- DCLK3 (doublecortin like kinase 3): 2.8% of control activity at 1uM
- EGFR (epidermal growth factor receptor): 3.3% of control activity at 1uM; 5.2% of control activity at 1uM; 2.3% of control activity at 1uM; 2.9% of control activity at 1uM
- EPHA1 (EPH receptor A1): 7.7% of control activity at 1uM
- EPHA8 (EPH receptor A8): 2.4% of control activity at 1uM
- ERBB2 (erb-b2 receptor tyrosine kinase 2): 0.3% of control activity at 1uM
- ERBB4 (erb-b2 receptor tyrosine kinase 4): 1.2% of control activity at 1uM
- FER (FER tyrosine kinase): 0.4% of control activity at 1uM
- FES (FES proto-oncogene, tyrosine kinase): 2.4% of control activity at 1uM
- FGR (FGR proto-oncogene, Src family tyrosine kinase): 1.3% of control activity at 1uM
- FRK (fyn related Src family tyrosine kinase): 0.2% of control activity at 1uM
- FYN (FYN proto-oncogene, Src family tyrosine kinase): 0.3% of control activity at 1uM
- HCK (HCK proto-oncogene, Src family tyrosine kinase): 0.0% of control activity at 1uM
- KIT (KIT proto-oncogene, receptor tyrosine kinase): 0.2% of control activity at 1uM; 1.6% of control activity at 1uM
- LATS2 (large tumor suppressor kinase 2): 0.2% of control activity at 1uM
- LCK (LCK proto-oncogene, Src family tyrosine kinase): 0.2% of control activity at 1uM
- LIMK1 (LIM domain kinase 1): 0.3% of control activity at 1uM
- LIMK2 (LIM domain kinase 2): 0.0% of control activity at 1uM
- LYN (LYN proto-oncogene, Src family tyrosine kinase): 0.7% of control activity at 1uM
- MAP2K1 (mitogen-activated protein kinase kinase 1): 0.5% of control activity at 1uM
- MAP2K2 (mitogen-activated protein kinase kinase 2): 0.1% of control activity at 1uM
- MAP2K4 (mitogen-activated protein kinase kinase 4): 2.0% of control activity at 1uM
- MAP3K12 (mitogen-activated protein kinase kinase kinase 12): 14.0% of control activity at 1uM
- MAP3K20 (mitogen-activated protein kinase kinase kinase 20): 2.0% of control activity at 1uM
- MAP3K4 (mitogen-activated protein kinase kinase kinase 4): 15.0% of control activity at 1uM
- MAP4K1 (mitogen-activated protein kinase kinase kinase kinase 1): 8.3% of control activity at 1uM
- MAP4K3 (mitogen-activated protein kinase kinase kinase kinase 3): 1.0% of control activity at 1uM
- MAP4K5 (mitogen-activated protein kinase kinase kinase kinase 5): 0.1% of control activity at 1uM
- MAPK1 (mitogen-activated protein kinase 1): 15.0% of control activity at 1uM
- MAPK7 (mitogen-activated protein kinase 7): 8.5% of control activity at 1uM
- MERTK (MER proto-oncogene, tyrosine kinase): 5.4% of control activity at 1uM
- MET (MET proto-oncogene, receptor tyrosine kinase): 8.3% of control activity at 1uM
- MYO3A (myosin IIIA): 4.8% of control activity at 1uM
- MYO3B (myosin IIIB): 7.9% of control activity at 1uM
- NEK2 (NIMA related kinase 2): 6.4% of control activity at 1uM
- NLK (nemo like kinase): 3.7% of control activity at 1uM
- PAK3 (p21 (RAC1) activated kinase 3): 3.7% of control activity at 1uM
- PAK5 (p21 (RAC1) activated kinase 5): 13.0% of control activity at 1uM
- PDGFRA (platelet derived growth factor receptor alpha): 2.9% of control activity at 1uM
- PDGFRB (platelet derived growth factor receptor beta): 0.1% of control activity at 1uM
- PRKAA1 (protein kinase AMP-activated catalytic subunit alpha 1): 4.8% of control activity at 1uM
- PRKAA2 (protein kinase AMP-activated catalytic subunit alpha 2): 7.8% of control activity at 1uM
- PTK6 (protein tyrosine kinase 6): 0.2% of control activity at 1uM
- RAF1 (Raf-1 proto-oncogene, serine/threonine kinase): 14.0% of control activity at 1uM
- RIPK2 (receptor interacting serine/threonine kinase 2): 0.6% of control activity at 1uM
- ROCK2 (Rho associated coiled-coil containing protein kinase 2): 12.0% of control activity at 1uM
- RPS6KA1 (ribosomal protein S6 kinase A1): 8.4% of control activity at 1uM
- RPS6KA2 (ribosomal protein S6 kinase A2): 1.6% of control activity at 1uM
- SIK1 (salt inducible kinase 1): 2.4% of control activity at 1uM
- SLC12A7 (solute carrier family 12 member 7): 5.6% of control activity at 1uM
- SLK (STE20 like kinase): 6.8% of control activity at 1uM
- SRC (SRC proto-oncogene, non-receptor tyrosine kinase): 0.0% of control activity at 1uM
- SRMS (src-related kinase lacking C-terminal regulatory tyrosine and N-terminal myristylation sites): 0.0% of control activity at 1uM
- STK10 (serine/threonine kinase 10): 0.0% of control activity at 1uM
- STK24 (serine/threonine kinase 24): 4.8% of control activity at 1uM
- STK35 (serine/threonine kinase 35): 2.8% of control activity at 1uM
- STK36 (serine/threonine kinase 36): 0.0% of control activity at 1uM
- STK38L (serine/threonine kinase 38 like): 14.0% of control activity at 1uM
- STK4 (serine/threonine kinase 4): 1.9% of control activity at 1uM
- TEC (tec protein tyrosine kinase): 5.2% of control activity at 1uM
- TEK (TEK receptor tyrosine kinase): 13.0% of control activity at 1uM
- TESK1 (testis associated actin remodelling kinase 1): 0.0% of control activity at 1uM
- TIE1 (tyrosine kinase with immunoglobulin like and EGF like domains 1): 11.0% of control activity at 1uM
- TNIK (TRAF2 and NCK interacting kinase): 13.0% of control activity at 1uM
- TNK1 (tyrosine kinase non receptor 1): 14.0% of control activity at 1uM
- TNK2 (tyrosine kinase non receptor 2): 1.6% of control activity at 1uM
- TNNI3K (TNNI3 interacting kinase): 0.7% of control activity at 1uM
- TXK (TXK tyrosine kinase): 1.0% of control activity at 1uM
- TYK2 (tyrosine kinase 2): 7.8% of control activity at 1uM
- ULK1 (unc-51 like autophagy activating kinase 1): 8.4% of control activity at 1uM
- ULK2 (unc-51 like autophagy activating kinase 2): 5.8% of control activity at 1uM
- YES1 (YES proto-oncogene 1, Src family tyrosine kinase): 0.0% of control activity at 1uM
